Set: 1p36 copy number variation syndrome
Species: Homo sapiens
Database: Harmonizome dataset WikiPathways Pathways 2024
Link: https://www.wikipathways.org/pathways/WP5345.html
Set type: pathway
Association: protein-pathway associations from curated pathways
Measurement: association by literature curation

Genes (102):
- ATAD3B (ATPase family AAA domain containing 3B)
- TNFRSF18 (TNF receptor superfamily member 18)
- TRIM25 (tripartite motif containing 25)
- DVL1 (dishevelled segment polarity protein 1)
- VWA1 (von Willebrand factor A domain containing 1)
- AGRN (agrin)
- C1orf159 (chromosome 1 open reading frame 159)
- INTS9 (integrator complex subunit 9)
- CALML6 (calmodulin like 6)
- HES5 (hes family bHLH transcription factor 5)
- CPTP (ceramide-1-phosphate transfer protein)
- CCNL2 (cyclin L2)
- MUSK (muscle associated receptor tyrosine kinase)
- B3GALT6 (beta-1,3-galactosyltransferase 6)
- ATAD3A (ATPase family AAA domain containing 3A)
- C1QTNF12 (C1q and TNF related 12)
- TNFSF4 (TNF superfamily member 4)
- SKI (SKI proto-oncogene)
- UBE2J2 (ubiquitin conjugating enzyme E2 J2)
- CDK11B (cyclin dependent kinase 11B)
- MMP23B (matrix metallopeptidase 23B)
- GABRD (gamma-aminobutyric acid type A receptor subunit delta)
- INTS11 (integrator complex subunit 11)
- TRAF5 (TNF receptor associated factor 5)
- MCM2 (minichromosome maintenance complex component 2)
- TRAF2 (TNF receptor associated factor 2)
- MRPL20 (mitochondrial ribosomal protein L20)
- DKK3 (dickkopf Wnt signaling pathway inhibitor 3)
- ELAVL1 (ELAV like RNA binding protein 1)
- SMAD3 (SMAD family member 3)
- TMEM278 (transmembrane protein 278)
- NADK (NAD kinase)
- TNFRSF14 (TNF receptor superfamily member 14)
- TNFSF18 (TNF superfamily member 18)
- AURKAIP1 (aurora kinase A interacting protein 1)
- PLCH2 (phospholipase C eta 2)
- MIB2 (MIB E3 ubiquitin protein ligase 2)
- OR4F29 (olfactory receptor family 4 subfamily F member 29)
- MORN1 (MORN repeat containing 1)
- TGFB1 (transforming growth factor beta 1)
- PHKG2 (phosphorylase kinase catalytic subunit gamma 2)
- RBX1 (ring-box 1)
- TNFRSF4 (TNF receptor superfamily member 4)
- CFAP74 (cilia and flagella associated protein 74)
- PANK4 (pantothenate kinase 4 (inactive))
- VTN (vitronectin)
- PLEKHN1 (pleckstrin homology domain containing N1)
- SDF4 (stromal cell derived factor 4)
- PEX12 (peroxisomal biogenesis factor 12)
- LRP4 (LDL receptor related protein 4)
- PARD6B (par-6 family cell polarity regulator beta)
- ANKRD65 (ankyrin repeat domain 65)
- KRT17 (keratin 17)
- SMAD4 (SMAD family member 4)
- TAS1R3 (taste 1 receptor member 3)
- VEGFA (vascular endothelial growth factor A)
- SSU72 (SSU72 homolog, RNA polymerase II CTD phosphatase)
- NOC2L (NOC2 like nucleolar associated transcriptional repressor)
- ACAP3 (ArfGAP with coiled-coil, ankyrin repeat and PH domains 3)
- FAAP20 (FA core complex associated protein 20)
- PUSL1 (pseudouridine synthase like 1)
- MXRA8 (matrix remodeling associated 8)
- INTS10 (integrator complex subunit 10)
- PRKCZ (protein kinase C zeta)
- RNF223 (ring finger protein 223)
- PERM1 (PPARGC1 and ESRR induced regulator, muscle 1)
- RER1 (retention in endoplasmic reticulum sorting receptor 1)
- OR4F16 (olfactory receptor family 4 subfamily F member 16)
- KLHL17 (kelch like family member 17)
- DLST (dihydrolipoamide S-succinyltransferase)
- COMMD1 (copper metabolism domain containing 1)
- GRIK2 (glutamate ionotropic receptor kainate type subunit 2)
- ARF6 (ARF GTPase 6)
- IFIH1 (interferon induced with helicase C domain 1)
- PEX10 (peroxisomal biogenesis factor 10)
- ESR1 (estrogen receptor 1)
- DLL1 (delta like canonical Notch ligand 1)
- CD160 (CD160 molecule)
- PEX5 (peroxisomal biogenesis factor 5)
- IFIT1 (interferon induced protein with tetratricopeptide repeats 1)
- METTL14 (methyltransferase 14, N6-adenosine-methyltransferase non-catalytic subunit)
- MEPCE (methylphosphate capping enzyme)
- ATAD3C (ATPase family AAA domain containing 3C)
- PEX2 (peroxisomal biogenesis factor 2)
- SAMD11 (sterile alpha motif domain containing 11)
- FNDC10 (fibronectin type III domain containing 10)
- INTS4 (integrator complex subunit 4)
- OR4F5 (olfactory receptor family 4 subfamily F member 5)
- TMEM52 (transmembrane protein 52)
- GDE1 (glycerophosphodiester phosphodiesterase 1)
- CDK11A (cyclin dependent kinase 11A)
- BTLA (B and T lymphocyte associated)
- ISG15 (ISG15 ubiquitin like modifier)
- HSPA8 (heat shock protein family A (Hsp70) member 8)
- HES4 (hes family bHLH transcription factor 4)
- GNB1 (G protein subunit beta 1)
- SMAD2 (SMAD family member 2)
- INTS13 (integrator complex subunit 13)
- INTS14 (integrator complex subunit 14)
- CUL3 (cullin 3)
- SLC35E2B (solute carrier family 35 member E2B)
- SCNN1D (sodium channel epithelial 1 subunit delta)
